# 2-iminopropanoate deaminase activity

Organism: Arabidopsis thaliana
Source: Gene Ontology annotations
Aspect: molecular function
Evidence codes: EXP inferred from experiment; IEA electronic annotation

Catalysis of the reaction: 2-iminopropanoate + H2O = NH4+ + pyruvate.

Genes annotated directly (1):
- AT3G20390 (endoribonuclease L-PSP family protein): enables, EXP PMID:25070638; IEA

Identifier: GO:0120243
Parent terms: is a 2-iminobutanoate/2-iminopropanoate deaminase activity
